Organism: Homo sapiens
Source: Rat Genome Database disease ontology annotations
Evidence codes: IAGP association of genotype and phenotype

Genes annotated directly (1):
- DICER1 (dicer 1, ribonuclease III): IAGP from OMIM; IAGP from ClinVar PMID:16199547; IAGP from ClinVar PMID:17576681; 15 more

Disease: DICER1 syndrome
A syndrome that is characterized by an increased risk of developing pleuropulmonary blastoma, multinodular goiter, ovarian Sertoli-Leydig cell tumors, and/or other types of tumors, and that has material basis in heterozygous mutation in the DICER1 gene on chromosome 14q32. Mutations of the gene encoding the endoribonuclease, Dicer, disrupts the biogenesis and processing of miRNAs with subsequent disruption in control of gene expression.
Identifier: DOID:0081063
Synonyms: Pleuro-pulmonary blastoma familial tumor susceptibility; Pleuro-pulmonary blastoma familial tumor susceptibility syndrome; Pleuropulmonary blastoma familial tumor susceptibility syndrome; PPB familial tumor susceptibility syndrome
Parent terms: is a autosomal dominant disease; is a syndrome; is a pulmonary blastoma
